Organism: Canis lupus familiaris
Source: Gene Ontology annotations
Aspect: cellular component
Further genes annotated only to more specific terms: 692
Evidence codes: IBA biological aspect of ancestor; IEA electronic annotation

Genes annotated directly (1):
- ATP13A2 (ATPase cation transporting 13A2): located in, IEA | part of, IEA

Genes annotated directly: is active in, IBA | located in, IEA (10):
LOC100687983 ANXA13 ANXA4 ASPSCR1 ANXA8L1 ANXA3 ANXA9 ANXA1 ANXA2 ANXA10

Genes annotated directly: located in, IEA (16):
- A0A8I3PQW5
- A0A8I3S7N3
- ACP3 (acid phosphatase 3)
- ANXA11 (annexin A11)
- ANXA5 (annexin A5)
- ANXA6 (annexin A6)
- ANXA7 (annexin A7)
- APPL1 (adaptor protein, phosphotyrosine interacting with PH domain and leucine zipper 1)
- ATP13A3 (ATPase 13A3)
- BAIAP2L2 (BAR/IMD domain containing adaptor protein 2 like 2)
- DGKQ (diacylglycerol kinase theta)
- GBP1 (guanylate binding protein 1)
- NCK1 (NCK adaptor protein 1)
- NCK2 (NCK adaptor protein 2)
- PIKFYVE (phosphoinositide kinase, FYVE-type zinc finger containing)
- TRAF2 (TNF receptor associated factor 2)

GO term: vesicle membrane
The lipid bilayer surrounding any membrane-bounded vesicle in the cell.
Identifier: GO:0012506
Parent terms: is a organelle membrane; part of vesicle
Child terms with annotated genes: cytoplasmic vesicle membrane (704)
